Prostate Cancer, Hereditary, 12
Homo sapiens, Rat Genome Database disease ontology annotations

Identifier: DOID:9007256
Synonyms: Hpc12
Parent terms: is a Familial Prostate Cancer
Evidence codes: EXP inferred from experiment; IAGP association of genotype and phenotype

Genes annotated directly (1):
- EHBP1 (EH domain binding protein 1): EXP from CTD; IAGP from ClinVar; IAGP from OMIM; 1 more
